# Propolis

Organism: Homo sapiens
Source: Harmonizome dataset CTD Gene-Chemical Interactions
Set type: chemical
Association: gene-chemical associations by manual literature curation
Measurement: association by literature curation

Genes (19):
- TNF (tumor necrosis factor)
- CDC42 (cell division cycle 42)
- CYP2E1 (cytochrome P450 family 2 subfamily E member 1)
- FASLG (Fas ligand)
- MAPK3 (mitogen-activated protein kinase 3)
- FSHB (follicle stimulating hormone subunit beta)
- TGM2 (transglutaminase 2)
- CASP3 (caspase 3)
- MPO (myeloperoxidase)
- TNFSF11 (TNF superfamily member 11)
- VEGFA (vascular endothelial growth factor A)
- ACHE (acetylcholinesterase (Yt blood group))
- TNFRSF11B (TNF receptor superfamily member 11b)
- HSD17B3 (hydroxysteroid 17-beta dehydrogenase 3)
- VHL (von Hippel-Lindau tumor suppressor)
- MAPK1 (mitogen-activated protein kinase 1)
- HIF1A (hypoxia inducible factor 1 subunit alpha)
- LHB (luteinizing hormone subunit beta)
- IL4 (interleukin 4)

Link: http://ctdbase.org/detail.go?type=chem&acc=D011429
